Organism: Sus scrofa
Source: Gene Ontology annotations
Aspect: biological process
Evidence codes: IBA biological aspect of ancestor; IEA electronic annotation

Genes annotated directly (1):
- H1-0 (H1.0 linker histone): involved in, IBA; IEA

Genes annotated directly: involved in, IBA (4):
H1-7, H1-8, H1-6, KMT5A

Genes annotated directly: involved in, IEA (4):
NCAPD2, H1-10, NCAPH2, EHMT2

Further genes annotated to more specific terms (14):
AKAP8, AKAP8L, DFFB, ERN2, MASTL, NCAPD3, NCAPG, NCAPG2, NCAPH, NUSAP1, PHF13, SMC2, SMC4, TOP2A

GO term: chromosome condensation
The progressive compaction of dispersed interphase chromatin into threadlike chromosomes prior to mitotic or meiotic nuclear division, or during apoptosis, in eukaryotic cells.
Identifier: GO:0030261
Synonyms: eukaryotic chromosome condensation; nuclear chromosome condensation
Parent terms: is a chromosome organization
Child terms with annotated genes: mitotic chromosome condensation (11); meiotic chromosome condensation (3); apoptotic chromosome condensation (3)
